# neurogenic bladder

Organism: Rattus norvegicus
Source: Alliance of Genome Resources disease annotations
Evidence codes: IDA direct assay; IEA electronic annotation

Dysfunction of the URINARY BLADDER due to disease of the central or peripheral nervous system pathways involved in the control of URINATION. This is often associated with SPINAL CORD DISEASES, but may also be caused by BRAIN DISEASES or PERIPHERAL NERVE DISEASES.

Associated genes (1):
- Ngf (nerve growth factor): marker via orthology, IEA based on NGF (Hsa) | implicated, IDA PMID:22220508

Identifier: DOID:12143
Synonyms: Atonic Neurogenic Bladder; Bladder Neurogenesis; Neurogenic Bladder Disorder; neurogenic bladder disorders; Neurogenic Dysfunction of the Urinary Bladder; neurogenic urinary bladder
Parent terms: is a bladder disease; is a Neurologic Manifestations
